Granular component
Homo sapiens, Enrichr library Jensen COMPARTMENTS

Set type: proteins located in a subcellular compartment
Resource: http://compartments.jensenlab.org/

Genes (93):
SUMO2, TIA1, SURF4, EBNA1BP2, URB1, NCAN, RNASE3, NAT10, RABL6, CDKN2A, TBL3, COIL, CLEC10A, FUT3, GNL3, GAST, HSPA6, RPS10, WT1, PANK2, NCBP1, SURF1, P3H4, UBA52, ZCCHC17,
RPS27A, RRP1B, TNR, WDR43, UBB, PAK4, ITGA2, MAFG, RNASE2, NOP56, NOL7, RPL10A, PLCB1, 18S, FBL, CA2, RIOX2, SCYL1, PRNA, CSH2, HSPA1A, TOP1, UBTF, C1orf210, CA1,
SENP5, PWP2, SURF6, BCAN, AIRE, CA4, WDR46, SUMO1, CSH1, EPX, GZMA, ADAR, UTP4, UBC, NUCLEOLIN, RPS13, HSPA4, PANK3, URB2, 28S, PNN, DCAF13, PTPRZ1, NPB, PPP1CB,
SENP3, PPP1CC, NOP2, PF4, PRMT5, NOL10, NFE2, NPM1, NDUFA2, SP3, CA3, UTP18, MDK, POLI, UTP15, SRSF2, ILF3, RPL7
